Compounds and their targets, Probes & Drugs
Organism: Homo sapiens

OXYMORPHONE: OPRD1 (agonist; biochemical pActivity 7.05; drug target); OPRK1 (agonist; biochemical pActivity 7.05; drug target); OPRM1 (agonist; biochemical pActivity 7.05; drug target)
NORMORPHINE: OPRD1 (agonist; biochemical pActivity 7.1); OPRK1 (agonist; biochemical pActivity 7.8); OPRM1 (agonist; biochemical pActivity 8.8)
dynorphin-(1-11): OPRD1 (agonist; biochemical pActivity 8.0; cellular pActivity 8.09); OPRM1 (agonist; biochemical pActivity 8.8; cellular pActivity 8.46); OPRK1 (agonist; biochemical pActivity 9.7; cellular pActivity 8.96)
ethyketazocine: OPRD1 (agonist; biochemical pActivity 8.5); OPRK1 (agonist; biochemical pActivity 9.4); OPRM1 (agonist; biochemical pActivity 9.5)
SRI22141: OPRD1 (agonist; biochemical pActivity 8.59; cellular pActivity 9.28); OPRM1 (agonist; biochemical pActivity 8.7; cellular pActivity 8.97); OPRK1 (cellular pActivity 8.81)
DSTBULET: OPRD1 (agonist; biochemical pActivity 8.6); OPRM1 (biochemical pActivity 6.43)
[3H]deltorphin II: OPRD1 (agonist; biochemical pActivity 8.75); OPRM1 (biochemical pActivity 5.39)
DSLET: OPRD1 (agonist; biochemical pActivity 9.3); OPRM1 (agonist; biochemical pActivity 8.2); OPRK1 (biochemical pActivity 6.22)
AZD-7268: OPRD1 (agonist; biochemical pActivity 9.52; cellular pActivity 9.55; drug target); OPRM1 (cellular pActivity 6.34)
dextromoramide: OPRD1 (agonist; drug target); OPRK1 (agonist; drug target); OPRM1 (agonist; drug target)
BENZHYDROCODONE: OPRD1 (agonist; drug target); OPRK1 (agonist; drug target); OPRM1 (agonist; drug target)
CTAP: OPRD1 (antagonist; biochemical pActivity 6.4); OPRM1 (antagonist; biochemical pActivity 8.6)
Aticaprant: OPRD1 (antagonist; biochemical pActivity 6.81; cellular pActivity 6.78); OPRM1 (antagonist; biochemical pActivity 7.62; cellular pActivity 7.64); OPRK1 (antagonist; biochemical pActivity 9.09; cellular pActivity 9.02; drug target)
QUADAZOCINE: OPRD1 (antagonist; biochemical pActivity 8.9); OPRK1 (antagonist; biochemical pActivity 9.7); OPRM1 (antagonist; biochemical pActivity 10.0)
Ondelopran: OPRD1 (antagonist; drug target); OPRK1 (antagonist; drug target); OPRM1 (antagonist; drug target)
PN6047: OPRD1 (biased agonist; biochemical pActivity 7.25); OPRM1
NALTRIBEN: OPRD1 (biochemical pActivity 10.0); OPRM1 (biochemical pActivity 7.91); OPRK1 (biochemical pActivity 8.14)
PD181136: OPRD1 (biochemical pActivity 10.18); OPRM1 (biochemical pActivity 6.83)
UFP-502: OPRD1 (biochemical pActivity 10.46); OPRM1 (biochemical pActivity 9.3)
H-Tyr-NMe-D-Ala-Phe-Sar-NH2: OPRD1 (biochemical pActivity 4.62; cellular pActivity 6.02); OPRM1 (biochemical pActivity 4.61; cellular pActivity 7.22)
PD188725: OPRD1 (biochemical pActivity 4.65); OPRM1 (biochemical pActivity 5.36)
PD206933: OPRD1 (biochemical pActivity 4.72); OPRM1 (biochemical pActivity 9.85); OPRK1 (biochemical pActivity 5.37)
SB-0304: OPRD1 (biochemical pActivity 4.75; cellular pActivity 6.8); OPRM1 (biochemical pActivity 5.44; cellular pActivity 6.93)
PD091837: OPRD1 (biochemical pActivity 5.05); OPRM1 (biochemical pActivity 6.28)
C[L-Ala-D-pro-L-Phe-D-trp]: OPRD1 (biochemical pActivity 5.08); OPRM1 (biochemical pActivity 8.09; cellular pActivity 7.49); OPRK1 (biochemical pActivity 9.09; cellular pActivity 8.29)
PD185112: OPRD1 (biochemical pActivity 5.08); OPRM1 (biochemical pActivity 8.43)
Salvinorin A Propionate : OPRD1 (biochemical pActivity 5.17); OPRK1 (biochemical pActivity 8.74; cellular pActivity 7.69)
probe 1.1 [PMID: 24187130]: OPRD1 (biochemical pActivity 5.27); OPRM1 (biochemical pActivity 5.72); OPRK1 (biased agonist, agonist; biochemical pActivity 7.51; cellular pActivity 5.99)
PD091831: OPRD1 (biochemical pActivity 5.28); OPRM1 (biochemical pActivity 6.91); OPRK1 (biochemical pActivity 5.31)
N-Ethylnorpethidine: OPRD1 (biochemical pActivity 5.3); OPRK1 (biochemical pActivity 5.3); OPRM1 (biochemical pActivity 5.3)
PD185074: OPRD1 (biochemical pActivity 5.35); OPRM1 (biochemical pActivity 8.46)
Phenylacetyl fentanyl (hydrochloride): OPRD1 (biochemical pActivity 5.38); OPRK1 (biochemical pActivity 5.94); OPRM1 (biochemical pActivity 7.24)
Speciociliatine: OPRD1 (biochemical pActivity 5.42); OPRK1 (biochemical pActivity 5.74; cellular pActivity 6.94); OPRM1 (biochemical pActivity 5.82; cellular pActivity 7.34)
[Tyr-Pro-Phe-NH-]2: OPRD1 (biochemical pActivity 5.49); OPRM1 (biochemical pActivity 5.95)
Thiophene fentanyl (hydrochloride): OPRD1 (biochemical pActivity 5.49); OPRM1 (biochemical pActivity 8.05); OPRK1 (biochemical pActivity 5.61)
MRS4458: OPRD1 (biochemical pActivity 5.49; cellular pActivity 6.03); HTR1D (biochemical pActivity 5.36); P2RY14 (antagonist; biochemical pActivity 6.77; cellular pActivity 6.77)
Tyr-Pro-Phe-Phe-OCH2CH3: OPRD1 (biochemical pActivity 5.53); OPRM1 (biochemical pActivity 7.83)
Deltorphin II, ile(5,6)-: OPRD1 (biochemical pActivity 5.66)
MCL-154: OPRD1 (biochemical pActivity 5.6; cellular pActivity 5.6); OPRK1 (biochemical pActivity 6.92; cellular pActivity 6.92); OPRM1 (cellular pActivity 7.18)
dihydro-7-hydroxy Mitragynine: OPRD1 (biochemical pActivity 5.83); OPRM1 (biochemical pActivity 7.4); OPRK1 (biochemical pActivity 7.26)
